Disease: cicatricial pemphigoid
Species: Rattus norvegicus
Database: Alliance of Genome Resources disease annotations
Description: A pemphigoid that is characterized by skin lesions and scaring and located in mucous membranes and located in skin.
Identifier: DOID:11656
Synonyms: benign mucosal pemphigoid; benign mucosal pemphigoids; benign mucous membrane pemphigoid; benign mucous membrane pemphigoid with ocular involvement; cicatricial pemphigoid with ocular involvement; mucous membrane pemphigoid
Parent terms: is a pemphigoid; is a conjunctival disease
Evidence codes: IEA electronic annotation

Associated genes (7):
- Clu (clusterin): marker via orthology, IEA based on CLU (Hsa)
- Il1rn (interleukin 1 receptor antagonist): marker via orthology, IEA based on IL1RN (Hsa)
- RT1-B (RT1 class II, locus B): implicated via orthology, IEA based on HLA-DQB1 (Hsa)
- RT1-Bb (RT1 class II, locus Bb): implicated via orthology, IEA based on HLA-DQB1 (Hsa)
- RT1-Db1 (RT1 class II, locus Db1): implicated via orthology, IEA based on HLA-DRB1 (Hsa)
- RT1-Db2 (RT1 class II, locus Db2): implicated via orthology, IEA based on HLA-DRB1 (Hsa)
- Tnf (tumor necrosis factor): marker via orthology, IEA based on TNF (Hsa)
